Organism: Bos taurus
Source: Gene Ontology annotations
Aspect: biological process
Evidence codes: IBA biological aspect of ancestor; IEA electronic annotation; ISS sequence or structural similarity

Genes annotated directly (2):
- FBP1 (fructose-bisphosphatase 1): involved in, ISS
- RASAL3 (RAS protein activator like 3): involved in, ISS; IEA

Genes annotated directly: involved in, IBA (5):
- SPRED1 (sprouty related EVH1 domain containing 1)
- SPRED3 (sprouty related EVH1 domain containing 3)
- SPRY1 (sprouty RTK signaling antagonist 1)
- SPRY2 (sprouty RTK signaling antagonist 2)
- SPRY4 (sprouty RTK signaling antagonist 4)

Genes annotated directly: involved in, IEA (11):
MAPKAP1 RASAL1 RASA2 STAMBP NUP62 WNT4 EPHB2 RASA4B LZTR1 RASA3 SYNGAP1

GO term: negative regulation of Ras protein signal transduction
Any process that stops, prevents, or reduces the frequency, rate or extent of Ras protein signal transduction.
Identifier: GO:0046580
Synonyms: down regulation of Ras protein signal transduction; down-regulation of Ras protein signal transduction; downregulation of Ras protein signal transduction
Parent terms: is a regulation of Ras protein signal transduction; is a negative regulation of small GTPase mediated signal transduction
Regulates: negatively regulates Ras protein signal transduction
